Transcription factor: nhr-10 (Nuclear hormone receptor family member nhr-10)
Species: Caenorhabditis elegans
Database: TransmiR v3, ChIP-seq

Level 1: binding at a predicted promoter (1):
cel-mir-249
